gamma DNA polymerase complex
Canis lupus familiaris, Gene Ontology annotations

A DNA polymerase complex consisting of a large subunit, responsible for the catalytic activities, and a small accessory subunit. Functions in the replication and repair of mitochondrial DNA.

Identifier: GO:0005760
Parent terms: is a DNA polymerase complex; is a mitochondrial protein-containing complex; part of mitochondrial matrix
Aspect: cellular component
Evidence codes: IBA biological aspect of ancestor; IEA electronic annotation

Genes annotated directly (2):
- POLG2 (DNA polymerase gamma 2, accessory subunit): part of, IBA; IEA
- POLG (DNA polymerase gamma, catalytic subunit): part of, IEA; IBA
